Structure: inner medullary fibroblast
Species: Mus musculus
Database: Alliance of Genome Resources curated wild-type expression
Identifier: EMAPA:31399
Parent terms: part of inner medullary interstitium
Child terms with annotated genes: peritubular fibroblasts of inner medulla (2); periarterial fibroblasts of inner medulla (4)
Aspect: anatomical structure

Genes expressed here (10):
- Prokr1 (prokineticin receptor 1): (TS28, RNA in situ)
- Dcn (decorin): (TS26, RNA in situ)
- Ifit1 (interferon-induced protein with tetratricopeptide repeats 1): (TS28, RNA in situ)
- Kpna2 (karyopherin subunit alpha 2): (TS28, RNA in situ)
- Actc1 (actin, alpha, cardiac muscle 1): (TS26, RNA in situ)
- Col6a1 (collagen, type VI, alpha 1): (TS26, RNA in situ)
- Csrp1 (cysteine and glycine-rich protein 1): (TS26, RNA in situ)
- Zeb2 (zinc finger E-box binding homeobox 2): (TS26, RNA in situ)
- Emilin1 (elastin microfibril interfacer 1): (TS28, RNA in situ)
- Cfh (complement component factor h): (TS28, RNA in situ); (TS26, RNA in situ)

Further genes annotated to more specific terms (1):
Olfml3
